Iffo2
Mus musculus, miEAA, miRTarBase mature

microRNAs (14):
mmu-miR-10a-5p, mmu-miR-10b-5p, mmu-miR-1191a, mmu-miR-122-5p, mmu-miR-1951, mmu-miR-2183, mmu-miR-3057-5p, mmu-miR-3068-5p, mmu-miR-3074-2-3p, mmu-miR-466d-5p, mmu-miR-466i-5p, mmu-miR-466k, mmu-miR-466l-5p, mmu-miR-574-5p
